Disease: Niemann-Pick disease type C1
Species: Homo sapiens
Database: Rat Genome Database disease ontology annotations
Description: A Niemann-Pick disease that has material basis in an autosomal recessive mutation of the NPC1 gene on chromosome 18q11.2.
Identifier: DOID:0070113
Synonyms: Neurovisceral Storage Disease with Vertical Supranuclear Ophthalmoplegia; Niemann Pick Disease, Chronic Neuronopathic Form; Niemann Pick disease, Subacute Juvenile Form; Niemann-Pick disease type C1, adult form; Niemann-Pick disease type C1, juvenile form; Niemann-Pick disease with cholesterol esterification block
Parent terms: is a Niemann-Pick disease
Evidence codes: EXP inferred from experiment; IAGP association of genotype and phenotype; ISO sequence orthology; ISS sequence or structural similarity

Genes annotated directly (9):
- ABCB7 (ATP binding cassette subfamily B member 7): IAGP from ClinVar PMID:10196363
- ABL1 (ABL proto-oncogene 1, non-receptor tyrosine kinase): treatment, ISO PMID:18591368
- COL5A2 (collagen type V alpha 2 chain): IAGP from ClinVar PMID:25326637
- JAK2 (Janus kinase 2): treatment, ISO PMID:21176403
- LIPA (lipase A, lysosomal acid type): EXP from CTD PMID:20557099
- NPC1 (NPC intracellular cholesterol transporter 1): EXP from CTD PMID:22216111; IAGP from ClinVar; IAGP from OMIM; 83 more
- NPC2 (NPC intracellular cholesterol transporter 2): IAGP from ClinVar; IAGP from ClinVar PMID:15465422; IAGP from ClinVar PMID:24386122
- SMPD1 (sphingomyelin phosphodiesterase 1): IAGP from ClinVar PMID:12369017; IAGP from ClinVar PMID:22796693
- STAT3 (signal transducer and activator of transcription 3): treatment, ISO PMID:21176403
